AHSA1 (Homo sapiens): relations recorded in curated interaction databases

AHSA1 interacts with ACADM (BioGRID) [PMID 26344197]; ACE (IntAct) [PMID 24502978]; ACLY (BioGRID) [PMID 26693507]; ACOT7 (IntAct) [PMID 24502978]; ACSBG1 (IntAct) [PMID 24502978]; AGL (BioGRID) [PMID 26693507]; AHCY (IntAct) [PMID 28877994]; AICDA (IntAct) [PMID 22085931]; AKT1 (BioGRID) [PMID 22504172]; ALDOA (BioGRID) [PMID 26693507]; ANLN (BioGRID) [PMID 31586073]; AP2M1 (BioGRID) [PMID 35271311]; APLP2 (BioGRID) [PMID 35271311]; APP (BioGRID) [PMID 21832049]; ARF1 (BioGRID) [PMID 26344197]; ARHGEF1 (BioGRID) [PMID 26693507]; ASNS (BioGRID) [PMID 26344197]; ATAD2 (IntAct) [PMID 24502978]; ATOH1 (BioGRID) [PMID 27542412]; ATP1A1 (BioGRID) [PMID 26693507]; ATP5F1C (BioGRID) [PMID 26344197]; BAG4 (BioGRID) [PMID 35271311]; BAP1 (BioGRID) [PMID 35446349]; BCLAF1 (BioGRID) [PMID 26693507]; BET1 (IntAct/BioGRID) [PMID 29568061].
AHSA1 interacts with BIRC3 (BioGRID) [PMID 30948266]; BRD4 (BioGRID) [PMID 31239290, 32416067]; C9orf78 (BioGRID) [PMID 35241646]; CCND1 (BioGRID) [PMID 21654808]; CCNF (BioGRID) [PMID 33729478, 36114006]; CCT2 (BioGRID) [PMID 26693507]; CCT3 (BioGRID) [PMID 26693507]; CCT4 (BioGRID) [PMID 26693507]; CCT6A (BioGRID) [PMID 26344197]; CCT6B (BioGRID) [PMID 26344197]; CCT8 (BioGRID) [PMID 26693507]; CD247 (IntAct) [PMID 24502978]; CDC37 (IntAct/BioGRID) [PMID 25036637]; CDH1 (BioGRID) [PMID 25468996]; CDK20 (BioGRID) [PMID 28534518]; CDK9 (BioGRID) [PMID 27684187]; CFLAR (IntAct) [PMID 24502978]; CFTR (IntAct/BioGRID) [PMID 17110338, 18556464, 26618866, 29924966, 36012204]; CHORDC1 (IntAct/BioGRID) [PMID 25036637]; CIRBP (BioGRID) [PMID 26693507]; CKAP2 (BioGRID) [PMID 26693507]; CKAP5 (BioGRID) [PMID 26693507]; CLCN1 (BioGRID) [PMID 27580824]; CLEC16A (BioGRID) [PMID 36538041]; CLTCL1 (BioGRID) [PMID 26344197].
AHSA1 interacts with COIL (BioGRID) [PMID 34079125]; COQ8A (IntAct/BioGRID) [PMID 32707033]; CRBN (BioGRID) [PMID 33571422]; CSNK1A1 (BioGRID) [PMID 27684187]; CSTF3 (BioGRID) [PMID 35831314]; CTTN (IntAct) [PMID 28877994]; CUL3 (IntAct/BioGRID) [PMID 21145461, 35563538]; CUL5 (IntAct/BioGRID) [PMID 21145461]; DCD (BioGRID) [PMID 26693507]; DDRGK1 (BioGRID) [PMID 32807901]; DDX39A (BioGRID) [PMID 22863883, 26344197]; DDX39B (BioGRID) [PMID 26344197]; DDX3X (BioGRID) [PMID 26693507]; DHX9 (IntAct) [PMID 24502978]; DNAJA1 (BioGRID) [PMID 22504172, 26344197]; DNAJA4 (BioGRID) [PMID 26344197]; DNAJB4 (BioGRID) [PMID 22939629, 26344197]; DNAJC17 (BioGRID) [PMID 35271311]; DNAJC2 (BioGRID) [PMID 35271311]; DNASE1L3 (IntAct) [PMID 24502978]; DNHD1 (IntAct) [PMID 24502978]; DNM1L (IntAct/BioGRID) [PMID 29128334]; DPF3 (BioGRID) [PMID 26582913]; ECT2 (BioGRID) [PMID 35271311]; EEF1A1 (BioGRID) [PMID 26693507].
AHSA1 interacts with EEF1D (IntAct) [PMID 20195357]; EEF1G (IntAct) [PMID 24502978]; EFTUD2 (BioGRID) [PMID 26693507]; EGFR (IntAct/BioGRID) [PMID 20029029, 31980649]; EGLN3 (BioGRID) [PMID 26972000]; EIF3A (BioGRID) [PMID 26693507]; EIF3B (BioGRID) [PMID 26693507]; EIF3G (BioGRID) [PMID 26693507]; EIF3L (BioGRID) [PMID 26693507]; EIF4B (BioGRID) [PMID 26693507]; EIF4E (BioGRID) [PMID 22863883]; EIF4H (BioGRID) [PMID 22863883]; EIF5A (IntAct) [PMID 24502978]; EIF6 (IntAct) [PMID 17353931]; ENO1 (BioGRID) [PMID 26693507]; EPHA1 (IntAct/BioGRID) [PMID 35384245]; EPRS1 (BioGRID) [PMID 26344197]; ERBB2 (IntAct/BioGRID) [PMID 35384245]; EWSR1 (IntAct/BioGRID) [PMID 24502978, 24999758]; FAM20C (BioGRID) [PMID 32149426]; FASN (BioGRID) [PMID 26344197, 26693507]; FAU (BioGRID) [PMID 26693507]; FBXO6 (BioGRID) [PMID 22268729]; FGFR3 (IntAct/BioGRID) [PMID 35384245]; FKBP4 (IntAct/BioGRID) [PMID 22504172, 25036637].
AHSA1 interacts with FKBP5 (IntAct/BioGRID) [PMID 25036637, 35271311]; FKBPL (IntAct/BioGRID) [PMID 25036637]; FLCN (BioGRID) [PMID 27353360]; FLT4 (IntAct/BioGRID) [PMID 35384245]; FNDC3A (BioGRID) [PMID 32963011]; FTSJ1 (IntAct) [PMID 17353931]; FZR1 (BioGRID) [PMID 33306668]; GABARAPL2 (IntAct) [PMID 20562859]; GALE (BioGRID) [PMID 26344197]; GCH1 (IntAct/BioGRID/HPRD) [PMID 16696853]; GDAP2 (BioGRID) [PMID 35271311]; GFPT1 (BioGRID) [PMID 26344197]; GFPT2 (BioGRID) [PMID 26344197]; GINS2 (BioGRID) [PMID 22863883]; GRK6 (IntAct/BioGRID) [PMID 32707033]; GSR (BioGRID) [PMID 22863883]; GSTK1 (IntAct) [PMID 17353931]; GTF3C2 (BioGRID) [PMID 26693507]; H2AZ2 (IntAct) [PMID 24502978]; H2BC21 (IntAct/BioGRID) [PMID 30021884]; H4C1 (IntAct) [PMID 24502978]; H4C11 (IntAct) [PMID 24502978]; H4C12 (IntAct) [PMID 24502978]; H4C13 (IntAct) [PMID 24502978]; H4C14 (IntAct) [PMID 24502978].
AHSA1 interacts with H4C15 (IntAct) [PMID 24502978]; H4C16 (IntAct) [PMID 24502978]; H4C2 (IntAct) [PMID 24502978]; H4C3 (IntAct) [PMID 24502978]; H4C4 (IntAct) [PMID 24502978]; H4C5 (IntAct) [PMID 24502978]; H4C6 (IntAct) [PMID 24502978]; H4C8 (IntAct) [PMID 24502978]; H4C9 (IntAct) [PMID 24502978]; HAPSTR1 (BioGRID) [PMID 33660365]; HDAC6 (BioGRID) [PMID 35676659]; HLA-B (IntAct) [PMID 17353931]; HNF4A (BIND) [PMID 14988562]; HNRNPA1 (BioGRID) [PMID 26693507]; HNRNPA2B1 (BioGRID) [PMID 26693507]; HNRNPA3 (IntAct) [PMID 24502978]; HNRNPCL2 (IntAct) [PMID 24502978]; HNRNPH1 (IntAct/BioGRID) [PMID 24502978, 26693507]; HNRNPK (BioGRID) [PMID 26693507]; HNRNPU (IntAct/BioGRID) [PMID 24502978, 26693507]; HSD17B12 (BioGRID) [PMID 26344197]; HSP90AA1 (IntAct/BioGRID/HPRD) [PMID 12504007, 12604615, 19875381, 20159553, 20226818, 22315411 and 11 more]; HSP90AB1 (IntAct/BioGRID) [PMID 20226818, 20618441, 25036637, 25486457, 26344197, 26693507 and 2 more]; HSP90AB2P (BioGRID) [PMID 35271311]; HSP90B1 (BioGRID) [PMID 35271311].
AHSA1 interacts with HSPA1A (BioGRID) [PMID 26693507]; HSPA1B (BioGRID) [PMID 26693507]; HSPA5 (BioGRID) [PMID 26693507]; HSPA7 (BioGRID) [PMID 26693507]; HSPA8 (BioGRID) [PMID 22504172, 26693507]; HSPD1 (BioGRID) [PMID 26693507]; HSPE1 (BioGRID) [PMID 26344197]; HUWE1 (BioGRID) [PMID 25147182]; IARS1 (BioGRID) [PMID 26344197]; IDH3G (BioGRID) [PMID 26344197]; IMPDH2 (BioGRID) [PMID 26693507]; IQANK1 (IntAct) [PMID 24502978]; IQGAP1 (BioGRID) [PMID 22504172]; IRF3 (IntAct) [PMID 25036637]; ITPR3 (BioGRID) [PMID 35271311]; JUN (IntAct) [PMID 25609649]; KPNA4 (BioGRID) [PMID 26344197]; KPNB1 (BioGRID) [PMID 26693507, 35271311]; LATS2 (IntAct/BioGRID) [PMID 32707033]; LDHA (BioGRID) [PMID 26693507]; LDHB (BioGRID) [PMID 26344197, 26693507]; LMNA (HPRD) [PMID 16248985]; LMTK3 (IntAct/BioGRID) [PMID 35384245]; LRPPRC (IntAct) [PMID 24502978]; LRRK2 (IntAct) [PMID 31046837].
AHSA1 interacts with LSM14A (BioGRID) [PMID 26693507]; MACROH2A1 (IntAct) [PMID 24502978]; MALAT1 (BioGRID) [PMID 28973437]; MAP1B (BioGRID) [PMID 35777956]; MAP1LC3B (IntAct) [PMID 20562859]; MAP2K7 (IntAct/BioGRID) [PMID 32707033]; MAP3K7 (IntAct/BioGRID) [PMID 32707033]; MAPT (IntAct/BioGRID) [PMID 20071522, 35063084]; MCM2 (BioGRID) [PMID 26693507]; MCM7 (BioGRID) [PMID 26693507]; MERTK (IntAct/BioGRID) [PMID 35384245]; METTL14 (BioGRID) [PMID 36597993]; MYC (BioGRID) [PMID 36424410]; MYG1 (BioGRID) [PMID 26344197]; MYH2 (BioGRID) [PMID 26693507]; NAA40 (BioGRID) [PMID 33916271]; NAP1L1 (IntAct) [PMID 24502978]; NAPA (IntAct) [PMID 28877994]; NAPG (IntAct) [PMID 28877994]; NEK6 (IntAct) [PMID 17353931]; NEK7 (IntAct/BioGRID) [PMID 32707033]; NFKB1 (IntAct) [PMID 25609649]; NLGN1 (IntAct) [PMID 24502978]; NMD3 (BioGRID) [PMID 26344197]; NOLC1 (IntAct) [PMID 24502978].
AHSA1 interacts with NPM1 (IntAct) [PMID 24502978]; NR2C2 (BioGRID) [PMID 30463901]; NSUN5P2 (IntAct) [PMID 24502978]; NTRK1 (BioGRID) [PMID 25921289]; NUP205 (IntAct) [PMID 24502978]; OBI1 (BioGRID) [PMID 35271311]; OGT (BioGRID) [PMID 32994395]; OTUB1 (IntAct) [PMID 26752685]; PCNP (BioGRID) [PMID 35831314]; PDGFRB (IntAct/BioGRID) [PMID 35384245]; PGD (BioGRID) [PMID 22863883]; PHB1 (BioGRID) [PMID 27025967]; PHGDH (IntAct) [PMID 28877994]; PHLDA3 (IntAct/BioGRID) [PMID 17353931]; PIK3R1 (BioGRID) [PMID 26839216]; PKN2 (BioGRID) [PMID 22504172]; PLA2G4A (BioGRID) [PMID 35271311]; PLEKHA4 (BioGRID) [PMID 31091453]; PLEKHA7 (IntAct) [PMID 28877994]; PLK1 (BioGRID) [PMID 26693507]; PLPBP (BioGRID) [PMID 22863883]; PML (BioGRID) [PMID 34795231]; POGLUT1 (BioGRID) [PMID 35831314]; POLD3 (BioGRID) [PMID 26693507]; POM121 (BioGRID) [PMID 26693507].
AHSA1 interacts with POM121C (BioGRID) [PMID 26693507]; PPID (IntAct/BioGRID) [PMID 25036637]; PPM1G (BioGRID) [PMID 22504172]; PPP2R5B (BioGRID) [PMID 26693507]; PPP5C (IntAct/BioGRID) [PMID 25036637]; PRDX6 (BioGRID) [PMID 26693507]; PRKAG3 (IntAct/BioGRID) [PMID 32707033]; PRKAR1A (IntAct/BioGRID) [PMID 31980649]; PRKCZ (IntAct/BioGRID) [PMID 32707033]; PRKDC (IntAct/BioGRID) [PMID 22504172, 24502978]; PRKN (BioGRID) [PMID 32929329, 35256949, 35509820, 35987950]; PRMT5 (BioGRID) [PMID 26693507]; PRNP (IntAct/BioGRID) [PMID 29791485]; PRPF19 (BioGRID) [PMID 26693507]; PRPF31 (BioGRID) [PMID 26693507]; PSMC4 (BioGRID) [PMID 26344197]; PSMD2 (BioGRID) [PMID 26693507]; PSMD3 (BioGRID) [PMID 26693507]; PTDSS2 (BioGRID) [PMID 35271311]; PTGES3 (BioGRID) [PMID 22504172]; PTP4A3 (IntAct) [PMID 17353931]; PWP2 (IntAct) [PMID 24502978]; RAB1A (IntAct/BioGRID) [PMID 24502978, 26344197]; RAB1B (BioGRID) [PMID 26344197]; RAB27A (HPRD) [PMID 14699162].
AHSA1 interacts with RAB27B (HPRD) [PMID 14699162]; RAB5IF (IntAct) [PMID 17353931]; RABIF (BioGRID) [PMID 26344197]; RACK1 (BioGRID) [PMID 22504172]; RAD23B (BioGRID) [PMID 26344197]; RALY (IntAct) [PMID 24502978]; RALYL (IntAct) [PMID 24502978]; RBM10 (BioGRID) [PMID 26693507]; RBM39 (BioGRID) [PMID 26693507]; RBMX (BioGRID) [PMID 26693507]; RECQL4 (BioGRID) [PMID 29229926]; RIC1 (IntAct) [PMID 24502978]; RICTOR (BioGRID) [PMID 35271311]; RIPK4 (IntAct/BioGRID) [PMID 32707033]; RPL11 (BioGRID) [PMID 26693507]; RPL13 (BioGRID) [PMID 26693507]; RPL17 (BioGRID) [PMID 26693507]; RPL22 (BioGRID) [PMID 26693507]; RPL23 (BioGRID) [PMID 26693507]; RPL31 (BioGRID) [PMID 26693507]; RPL38 (BioGRID) [PMID 26693507]; RPL6 (BioGRID) [PMID 26693507]; RPL9 (BioGRID) [PMID 26693507]; RPL9P7 (BioGRID) [PMID 26693507]; RPL9P8 (BioGRID) [PMID 26693507].
AHSA1 interacts with RPN1 (IntAct) [PMID 28877994]; RPRD1B (IntAct) [PMID 28877994]; RPS10 (BioGRID) [PMID 26693507]; RPS11 (BioGRID) [PMID 26693507]; RPS13 (BioGRID) [PMID 26693507]; RPS14 (BioGRID) [PMID 26693507]; RPS15 (BioGRID) [PMID 26693507]; RPS15A (BioGRID) [PMID 26693507]; RPS16 (BioGRID) [PMID 26693507]; RPS18 (BioGRID) [PMID 26693507]; RPS2 (BioGRID) [PMID 26693507]; RPS20 (BioGRID) [PMID 26693507]; RPS23 (BioGRID) [PMID 26693507]; RPS25 (BioGRID) [PMID 26693507]; RPS27A (IntAct) [PMID 24502978]; RPS3 (BioGRID) [PMID 26693507]; RPS3A (BioGRID) [PMID 26693507]; RPS4X (BioGRID) [PMID 26693507]; RPS7 (BioGRID) [PMID 26693507]; RPSA (IntAct) [PMID 28877994]; RRBP1 (IntAct) [PMID 28877994]; RSPRY1 (IntAct) [PMID 28877994]; SAFB (IntAct) [PMID 28877994]; SCHIP1 (IntAct) [PMID 20195357]; SDC4 (IntAct) [PMID 28877994].
AHSA1 interacts with SEC13 (IntAct/BioGRID) [PMID 26344197, 28877994]; SEC23A (IntAct) [PMID 28877994]; SEC23B (IntAct) [PMID 28877994]; SEC24C (IntAct) [PMID 28877994]; SEH1L (IntAct) [PMID 28877994]; SEMA7A (IntAct) [PMID 28877994]; SEPHS1 (IntAct) [PMID 28877994]; SEPTIN2 (IntAct) [PMID 28877994]; SEPTIN7 (IntAct) [PMID 28877994]; SERBP1 (BioGRID) [PMID 26693507]; SERPINH1 (IntAct) [PMID 28877994]; SET (IntAct) [PMID 28877994]; SETD1A (IntAct) [PMID 28877994]; SF1 (IntAct) [PMID 28877994]; SF3B3 (IntAct) [PMID 24502978]; SFPQ (IntAct/BioGRID) [PMID 26693507, 28877994]; SGF29 (IntAct) [PMID 28877994]; SGTA (IntAct) [PMID 28877994]; SH3GL1 (IntAct) [PMID 28877994]; SH3KBP1 (IntAct) [PMID 28877994]; SHKBP1 (IntAct) [PMID 28877994]; SIPA1L3 (IntAct) [PMID 28877994]; SIRT2 (BioGRID) [PMID 35066290]; SKOR1 (IntAct) [PMID 24502978]; SLBP (IntAct) [PMID 28877994].
AHSA1 interacts with SLC16A11 (IntAct) [PMID 28666119]; SLC25A5 (IntAct) [PMID 24502978]; SLC25A6 (BioGRID) [PMID 26693507]; SLC35B2 (BioGRID) [PMID 35271311]; SMN1 (IntAct) [PMID 28877994]; SMN2 (IntAct) [PMID 28877994]; SMTN (IntAct) [PMID 28877994]; SNAI1 (BioGRID) [PMID 29331416]; SNRNP70 (IntAct) [PMID 28877994]; SNW1 (IntAct) [PMID 28877994]; SNX9 (IntAct) [PMID 28877994]; SORBS1 (IntAct) [PMID 28877994]; SORBS2 (IntAct) [PMID 28877994]; SPINT1 (IntAct) [PMID 28877994]; SPRTN (BioGRID) [PMID 33567341]; SPTAN1 (IntAct) [PMID 28877994]; SPTBN1 (IntAct) [PMID 28877994]; SQSTM1 (IntAct) [PMID 28877994]; SRC (IntAct) [PMID 28877994]; SRPK1 (BioGRID) [PMID 22504172]; SRRM2 (IntAct) [PMID 28877994]; SRRT (IntAct) [PMID 28877994]; SSR1 (IntAct) [PMID 28877994]; STAT1 (BioGRID) [PMID 26344197]; STIM1 (BioGRID) [PMID 35271311].
AHSA1 interacts with STIP1 (BioGRID) [PMID 26344197, 33239621]; STK24 (IntAct) [PMID 17353931]; STOML2 (IntAct) [PMID 28877994]; STON2 (IntAct) [PMID 28877994]; STX12 (BioGRID) [PMID 35271311]; SWSAP1 (IntAct) [PMID 31665741]; TAGLN (IntAct) [PMID 32774160]; TARS2 (IntAct/BioGRID) [PMID 25036637]; TES (BioGRID) [PMID 28378594]; TESK2 (IntAct/BioGRID) [PMID 32707033]; TFRC (BioGRID) [PMID 26693507]; THRAP3 (BioGRID) [PMID 26693507]; TMF1 (IntAct) [PMID 24502978]; TMPO (BioGRID) [PMID 28902428]; TOMM34 (IntAct/BioGRID) [PMID 25036637]; TOMM40 (BioGRID) [PMID 35271311]; TOP2A (BioGRID) [PMID 22504172]; TRIM14 (BioGRID) [PMID 29053956]; TRIM28 (BioGRID) [PMID 26693507]; TRIM31 (BioGRID) [PMID 34650049]; TRIM67 (BioGRID) [PMID 36215168]; TTC4 (IntAct/BioGRID) [PMID 25036637]; TUBB2A (BioGRID) [PMID 26693507]; UBA1 (BioGRID) [PMID 26344197]; UBE2M (BioGRID) [PMID 28581483].
AHSA1 interacts with UBTF (BioGRID) [PMID 26693507]; UFL1 (BioGRID) [PMID 26693507, 32807901]; UHRF1 (BioGRID) [PMID 26693507]; UNC45B (IntAct/BioGRID) [PMID 25036637]; USP40 (BioGRID) [PMID 35605301]; USP53 (BioGRID) [PMID 35654790]; VIM (BioGRID) [PMID 26693507]; VIRMA (BioGRID) [PMID 29507755]; WDR5 (BioGRID) [PMID 33022573]; WWOX (BioGRID) [PMID 30619736]; XRCC5 (BioGRID) [PMID 22504172]; XRCC6 (BioGRID) [PMID 22504172]; ZC3HAV1 (BioGRID) [PMID 26693507]; ZNF746 (BioGRID) [PMID 25315684]; ZRANB1 (BioGRID) [PMID 35944360]; ZYX (BioGRID) [PMID 26344197].